Factor: Cdk9 (Cyclin-dependent kinase 9)
Species: Drosophila melanogaster
Database: ChIP-Atlas target genes
Method: ChIP-seq peaks within 1 kb of the transcription start site, averaged over public experiments; at most 1,000 genes are listed

Genes ranked by mean peak score (1000):
ttk, Pde8, CG1146, CG31522, RhoGAP18B, CG9932, ORY, noc, cpo, Moe, Ntan1, disco, Tet, sd, dsx, brk, elB, Hr3, CG46321, ush, CG13917, Snx27, lola, Syp, ast,
S, ptc, tai, His2B:CG33876, His2B:CG33874, His2B:CG33872, His2A:CG33859, His2A:CG33856, His2A:CG33853, ftz-f1, CG6006, Mrp4, His4:CG33909, His4:CG33905, His4:CG33903, His4:CG33901, His4:CG33889, His4:CG33887, His4:CG33885, His4:CG33883, His4:CG31611, scyl, 18w, apt, raskol,
Reg-5, fng, CG15211, His2A:CG33865, His2A:CG33862, His2A:CG33850, His2A:CG33847, His2A:CG33844, His2A:CG33841, His2A:CG33838, His2A:CG33835, His2A:CG33832, His2B:CG33882, His2B:CG33910, His2B:CG33908, His2B:CG33906, His2B:CG33902, His2B:CG33900, His2B:CG33888, His2B:CG33886, His2B:CG33884, His2B:CG33880, His2B:CG33878, His2B:CG33870, wit,
trol, mam, His4:CG33881, His4:CG33879, His4:CG33877, Nost, shot, zfh1, Hex-A, Hers, His2B:CG17949, IntS6, Rtel1, His2A:CG33808, GstE12, His2A:CG33829, His2A:CG33826, His2A:CG33823, His2A:CG33820, His2A:CG33817, His2A:CG33814, His2A:CG31618, His2B:CG33868, Pdk1, Capr,
spri, yuri, His2B:CG33904, His2B:CG33898, His2B:CG33896, His2B:CG33894, His2B:CG33892, His2B:CG33890, Ser, jagn, pdm3, Psc, Cph, Trf2, Hr78, jim, CG31729, dome, Ubqn, grp, CG2865, CG1090, sty, CG43736, CG14434,
tara, moody, gce, Kdm2, nsl1, c(3)G, Acyp2, spz, Rac2, aralar1, disco-r, tsh, janB, janA, Sry-beta, Sry-alpha, c12.2, c12.1, Mob2, chic, His4:CG33899, His4:CG33897, His4:CG33895, His4:CG33893, His4:CG33891,
osa, Prtl99C, Atg16, CHES-1-like, CG12290, Mes2, CG11629, ps, dve, IP3K1, l(3)neo38, Mnr, cyst, bab2, E2f1, nanos, CG11779, Gdap2, Ste12DOR, Socs16D, chrb, Hsp70Ba, sesB, CG4733, srp,
shep, Pxt, Gmap, Nt5b, par-1, cnc, Trl, pnt, mys, fs(1)h, Pym, tou, bnl, trbl, Ctps, CG45071, Mettl3, KrT95D, CG6420, CG14244, Atx2, Eip74EF, Indy, Pp2B-14D, pk,
CG12828, MFS10, shn, Cipc, lawc, blot, Oatp74D, CG6333, rut, Tret1-1, tei, Tlk, CG11050, Mnt, RhoGAP93B, Cul5, Bicra, Act5C, kek1, Gs1, lz, c11.1, Sec61alpha, Daxx, CG2747,
CG2924, cbt, msi, CG4267, Galphaq, CG45086, NFAT, CG8034, Pax, CG13085, Alp12, Su(z)2, Trc8, CG34347, Pino, CG6891, CCKLR-17D3, Rgl, Atpalpha, TAF1C-like, MESK2, Mct1, CG14053, InR, rdgA,
CG43255, gro, fz, Ip6k, mnb, CG6788, Mgat1, CG43308, peb, Inx2, mura, CHKov1, Ten-a, Naa30A, CG11409, Dhit, Ets21C, Elp6, Dic1, CG32369, Obp18a, Glut4EF, CG6424, CG46315, CG32512,
mirr, Fmr1, CG12768, Pvf1, FER, caps, CrebB, Eip63E, CG10962, mub, Bx, Gyc76C, CG42637, nrv1, CG13252, Men, Exn, E(spl)m3-HLH, CG31523, CG13631, BEAF-32, fru, ph-p, Rtca, CG8155,
CG4199, Arf6, Vti1b, Vha100-2, pum, CG4496, E23, CG6163, ph-d, RanBPM, RhoL, CG33080, sick, px, Pde11, tacc, Sirt2, CG4360, Atf3, tow, speck, bun, sr, Pdp1, RtcB,
jing, btd, AdamTS-A, Top1, alph, CG31041, Pits, mts, Rack1, Mec2, kibra, blow, ct, wor, rho, CG10433, unc-5, tio, SCaMC, Itpr, CG42673, Ssdp, CG7985, aux, CG31516,
CG18135, Nepl4, Ppcs, CkIIbeta, Rubicon, REPTOR, eIF3a, MFS14, CG1074, CG8539, nej, kuz, B4, CG12730, mars, drk, Gdh, tmod, Tsp42Ef, His3:CG33866, His3:CG33863, His3:CG33860, His3:CG33857, His3:CG33854, His3:CG33851,
His3:CG33848, His3:CG33845, His3:CG33842, His3:CG33839, His3:CG33836, His3:CG33833, His3:CG33830, His3:CG33827, His3:CG33824, His3:CG33821, His3:CG33818, His3:CG33815, His3:CG33812, His3:CG33809, His3:CG33806, His3:CG33803, His3:CG31613, Toll-7, CG33144, dlg1, cib, pes, Arc1, kek5, bol,
Abd-B, CG17834, RpS26, EcR, Vha16-1, Mef2, ebd1, Imp, CG1142, fog, ap, Scsalpha1, kay, MP1, meso18E, CG43110, Ten-m, NSD, BOD1, wnd, CG5953, CG15784, zf30C, mtgo, sgg,
Gnmt, CG11964, rgn, zip, uzip, Vha68-2, CG31223, Adss, Jupiter, eIF1A, Vps39, COX7AL2, lost, CG3164, eIF4H1, E5, CG34015, C15, TfAP-2, CG1628, comm2, CG8468, CG30089, CG2765, Usp10,
eIF3f1, CG8306, pdgy, mamo, tea, Larp4B, CG1513, PAN3, CG9331, Su(var)2-HP2, Sec61beta, tna, tapas, skd, mtd, mask, Spase22-23, CG11030, Acp95EF, CheB38c, hbt, ced-6, brat, Fkbp14, RhoGAP19D,
CG1812, SNF4Agamma, CG3788, CG11788, CG10444, Dscam1, stx, ras, Sin3A, RIOK2, GlnRS, Rh5, TRAM, GstD1, CG43341, coro, LpR2, e(y)3, RhoGAP16F, Rcd-1, CG32813, jigr1, ckn, Adk3, wech,
Ptp61F, 312, smo, CG17078, CG13907, CG33791, CG18170, CG12104, rdx, Pomp, Mmp1, CG8036, emp, CG3829, sdt, Sym, Madm, CG9416, l(1)G0320, RpS28b, Pcyt1, Cdep, CG5151, CG33229, CG32313,
dlp, RecQ5, CG14657, out, Rala, CG7149, glec, eIF3b, Slu7, Pkc98E, Patronin, Rtnl1, Rpp20, Pgk, COX6B, CG33932, CG18809, Bacc, CG9853, upd2, nub, heph, CG2003, betaTub60D, Rap1,
Incenp, Br140, Mekk1, rgr, Lnpk, RpL32, CG7943, Fmo-2, M7BP, Akap200, raw, GLS, foi, GstO1, HmgZ, Lim1, inv, CG12163, PRL-1, CG46309, CG12896, mthl2, TM9SF3, gish, RnpS1,
spin, Sirt4, CG4119, cv-2, Hexo2, chk, CG45092, Eip78C, aop, Myd88, Eip75B, DCTN4-p62, CG7920, ssp3, Srp14, EloB, CtsL1, CG42806, SPoCk, Drat, Cyt-b5, Hsp70Bb, CG7101, Tsp42El, ctrip,
Rho1, PGRP-LE, CG8414, scf, ogre, trx, ergic53, Rm62, CG10019, Fen1, Dek, rngo, miple2, caup, Cdc50, Sfp26Ad, RpLP2, Gpdh1, CG8950, Mov10, Ptp10D, RpL30, CG10348, glob1, CG14837,
pod1, Ptpmeg2, C3G, dock, CG3862, mthl5, Tango6, Strica, Nak, Lk6, Lac, stwl, RhoGAPp190, CG3919, zfh2, pr, neb, l(2)34Fd, Rab14, Hr39, CG31626, sqz, sbb, bi, RpL41,
NaCP60E, rempA, inc, Tspo, CG14795, Uba1, Cyp4e2, Naa20A, MKP-4, Cyt-c-d, CG31808, bbg, Vha55, Snx3, CG46412, CG33267, CG31038, ncm, woc, CG15118, CG15111, SCCRO4, Pex23, CG31145, Pop1,
Mlc-c, Cbl, Dpit47, Alh, Adf1, omd, flfl, Dd, CG1486, Treh, sug, Ste:CG33247, Ste:CG33237, psq, SmE, CG42724, CG34132, CG10286, PNPase, Gprk2, UbcE2H, Kap3, CG34348, Sam-S, CG32679,
CG17841, CG12702, E(spl)mbeta-HLH, CG31122, Gss2, Gss1, Tpst, CG46311, Pde6, CG9743, kn, crol, CG14629, conv, Sps1, wdn, Sesn, CG46429, Prp39, Patr-1, bdwf, sev, pst, Sec63, Pdrg1,
Pal1, CAP, heix, CG31687, CG31683, CG18858, CG17328, RpS5a, Chchd2, fz2, mRpL53, CG33155, Atg1, Ald1, AGO1, oc, Tm1, CG45218, Lsd-2, 14-3-3zeta, eas, Hsp70Bc, Cyp6v1, SmD3, Oda,
CG9436, CG4822, CycE, CG4928, CG12446, CG8620, Gadd45, CG2519, foxo, Ste:CG33243, Ste:CG33239, pico, RpS28a, Nup205, Mgat2, Axn, Rop, Ras64B, CG11790, Vps45, CG9393, KP78b, KP78a, lace, stg,
spi, CG45544, RpL7, Ripalpha, PRAS40, p, Spn27A, CG34310, Ste:CG33238, Rcc1, eIF2Bbeta, Ugalt, CG34330, Grip71, Faf2, CG13375, CG4853, dpp, CG3651, sgl, NetA, CG4610, CG42592, dnc, bves,
Stt3A, Ste:CG33236, CG3939, RpL22, CG17544, sqd, Hr4, CG5455, ImpL2, CG46460, Poxm, cic, bru2, Sfxn1-3, eIF2gamma, Ttc19, Su(var)3-9, Set, CG11362, Acn, msn, emc, bbc, Polr2J, RpL8,
CG15141, cerv, CG7872, rhea, Sap47, CG9281, CG15601, Dsp1, CenG1A, CG9921, CG7737, tHMG1, opa, GC, CG3168, CG13928, CCT1, Dh44-R2, CG9171, mgl, Creld, CG32486, pxb, Spn88Eb, SMC1,
Mau2, Df31, CG8613, Hsp70Bbb, eg, NK7.1, Nadk1a, GCS2beta, CG5131, HDAC6, Dif, CG9114, CG43248, CG46306, CG13004, CG1620, RpS19a, Rok, daw, Socs36E, Hr38, fdl, Nedd4, CG42324, spict,
CG5776, HisT, COX7A, Arl2, z, boi, sns, hppy, fl(2)d, RtGEF, La, CG13339, Tom7, CG8229, CG33199, Hacd1, Sgs3, CG7512, Srrm1, Sdb, car, Grip84, Rnf146, betaCOP, Ugt302C1,
CG13506, CG1544, capt, Tango14, CG3061, sima, spirit, CG12065, Vsx2, Galphao, CG12895, AGO2, egh, SCAP, Lrch, CLIP-190, SLIRP2, Mkk4, cid, cbc, VhaPPA1-1, LPCAT, Tep4, Cth, CG9776,
rad50, mRpS29, CG4615, CG15160, ATbp, ssh, Nmnat, CG8230, vls, bwa, CrebA, wcy, Srp54k, Gen, CG4949, CG42788, Btk, larp, Npc2a, Got2, CG4281, sba, CG31141, CG1354, pen-2,
Ote, Fip1, srl, Mondo, MED19, CG7430, CG14971, red, br, CG6126, CG31287, cnn, Golgin97, LanA, GstT4, EMC2B, Cbp20, CG7218, CG3036, klg, Nf-YB, Hmg-2, CG10462, Nup153, CG9784,
CG5510, kis, bai, Ythdf, mbt, lbe, cold, Ipk2, CG30046, RpS7, CG8173, CG7029, lin-52, CG15771, Ndf, Anp, dx, RpL7A, Pka-R2, CG12128, cu, Zdhhc8, BCL7-like, glo, COX5A
